# multiple congenital anomalies-hypotonia-seizures syndrome 2

Organism: Rattus norvegicus
Source: Alliance of Genome Resources disease annotations
Evidence codes: IEA electronic annotation

A multiple congenital anomalies-hypotonia-seizures syndrome that is characterized by X-linked recessive inheritance of dysmorphic features, neonatal hypotonia, myoclonic seizures and variable abnormalities involving the central nervous, cardiac, and urinary systems that has material basis in mutation in the PIGA gene on chromosome Xp22.

Associated genes (1):
- Piga (phosphatidylinositol glycan anchor biosynthesis, class A): implicated via orthology, IEA based on PIG-A (Dme), PIGA (Hsa)

Identifier: DOID:0080139
Synonyms: DEE20; developmental and epileptic encephalopathy 20; early infantile epileptic encephalopathy 20; EIEE20; glycosylphosphatidylinositol biosynthesis defect 4; GPIBD4
Parent terms: is a early infantile epileptic encephalopathy; is a X-linked recessive disease; is a multiple congenital anomalies-hypotonia-seizures syndrome; is a developmental and epileptic encephalopathy
